Set: Colon - Transverse Male 70-79
Species: Homo sapiens
Database: Enrichr library GTEx Tissues V8 2023
Set type: genes expressed above or below average in a tissue or tissue sample
Resource: https://gtexportal.org/home/

Up-regulated or higher (51):
- ACTG2 (actin gamma 2, smooth muscle)
- ASIC5 (acid sensing ion channel subunit family member 5)
- BAG2 (BAG cochaperone 2)
- CCL11 (C-C motif chemokine ligand 11)
- CDHR3 (cadherin related family member 3)
- CHRM2 (cholinergic receptor muscarinic 2)
- CHRNA3 (cholinergic receptor nicotinic alpha 3 subunit)
- CNN1 (calponin 1)
- DPT (dermatopontin)
- FOXF1 (forkhead box F1)
- FOXP2 (forkhead box P2)
- GALR2 (galanin receptor 2)
- GIP (gastric inhibitory polypeptide)
- GJC1 (gap junction protein gamma 1)
- GLP2R (glucagon like peptide 2 receptor)
- GREM2 (gremlin 2, DAN family BMP antagonist)
- HAND1 (heart and neural crest derivatives expressed 1)
- HAND2 (heart and neural crest derivatives expressed 2)
- HOXB2 (homeobox B2)
- HOXB4 (homeobox B4)
- HTR3A (5-hydroxytryptamine receptor 3A)
- KLHL23 (kelch like family member 23)
- LRRC3 (leucine rich repeat containing 3)
- MAB21L2 (mab-21 like 2)
- MADCAM1 (mucosal vascular addressin cell adhesion molecule 1)
- METTL24 (methyltransferase like 24)
- MID1 (midline 1)
- MYLK (myosin light chain kinase)
- NKX2-3 (NK2 homeobox 3)
- NKX3-2 (NK3 homeobox 2)
- NPY4R (neuropeptide Y receptor Y4)
- NTSR1 (neurotensin receptor 1)
- PHOX2B (paired like homeobox 2B)
- PIRT (phosphoinositide interacting regulator of transient receptor potential channels)
- PLA2G2C (phospholipase A2 group IIC)
- PPP1R12C (protein phosphatase 1 regulatory subunit 12C)
- PRPH (peripherin)
- PTGFRN (prostaglandin F2 receptor inhibitor)
- ROR2 (ROR family WNT receptor 2)
- S100G (S100 calcium binding protein G)
- SLC5A7 (solute carrier family 5 member 7)
- STON1-GTF2A1L (STON1-GTF2A1L readthrough)
- SYDE2 (synapse defective Rho GTPase homolog 2)
- SYNM (synemin)
- TACR2 (tachykinin receptor 2)
- TIPE1 (TNF alpha induced protein 8 like 1)
- TLX2 (T cell leukemia homeobox 2)
- TSPAN11 (tetraspanin 11)
- TSPAN2 (tetraspanin 2)
- VIP (vasoactive intestinal peptide)
- ZACN (zinc activated ion channel)
